# cyp4f11

Organism: Homo sapiens
Source: Harmonizome dataset GeneRIF Biological Term Annotations
Set type: biological term
Association: gene-biological term associations from literature-supported statements describing functions of genes
Measurement: association by literature curation

cytochrome P450, family 4, subfamily F, polypeptide 11. This gene, CYP4F11, encodes a member of the cytochrome P450 superfamily of enzymes. The cytochrome P450 proteins are monooxygenases which catalyze many reactions involved in drug metabolism and synthesis of cholesterol, steroids and other lipids. This gene is part of a cluster of cytochrome P450 genes on chromosome 19. Another member of this family, CYP4F2, is approximately 16 kb away. Alternatively spliced transcript variants encoding the same protein have been found for this gene. [provided by RefSeq, Jul 2008] (NCBI Entrez Gene Database, 57834)

Genes (4):
- CYP4F11 (cytochrome P450 family 4 subfamily F member 11)
- CYP4F12 (cytochrome P450 family 4 subfamily F member 12)
- CYP4F2 (cytochrome P450 family 4 subfamily F member 2)
- CYP4F3 (cytochrome P450 family 4 subfamily F member 3)
